Gene set: neuron projection morphogenesis (GO:0048812)
Species: Drosophila melanogaster
Database: FlyEnrichr library GO Biological Process GeneRIF
Set type: genes linked to the term through PubMed papers that mention both

Genes (16):
- spen (split ends)
- Or85f (Odorant receptor 85f)
- fra (frazzled)
- sbr (small bristles)
- Poxn (Pox neuro)
- pum (pumilio)
- Or49a (Odorant receptor 49a)
- Nrx-IV (Neurexin IV)
- DAAM (Dishevelled Associated Activator of Morphogenesis)
- Sema1a (Semaphorin 1a)
- pav (pavarotti)
- Ephrin (ephrin)
- Dscam1 (Down syndrome cell adhesion molecule 1)
- net (net)
- Yif1 (Yip1-interacting factor 1)
- Khc (Kinesin heavy chain)
